Gene list: Thrombocytopenia
Species: Homo sapiens
Database: Enrichr library PheWeb 2019
Set type: genes mapped to variants associated with a trait
Resource: http://pheweb.sph.umich.edu/

Genes (20):
- NRXN3 (neurexin 3)
- RFC3 (replication factor C subunit 3)
- DYRK1A (dual specificity tyrosine phosphorylation regulated kinase 1A)
- BCAS1 (brain enriched myelin associated protein 1)
- HDGFL1 (HDGF like 1)
- KCNA1 (potassium voltage-gated channel subfamily A member 1)
- DCLK1 (doublecortin like kinase 1)
- SGCZ (sarcoglycan zeta)
- GLRA3 (glycine receptor alpha 3)
- PTPRC (protein tyrosine phosphatase receptor type C)
- DEFB112 (defensin beta 112)
- CDCA7 (cell division cycle associated 7)
- MUC22 (mucin 22)
- KLF13 (KLF transcription factor 13)
- DPH6 (diphthamine biosynthesis 6)
- DOCK10 (dedicator of cytokinesis 10)
- EFNB2 (ephrin B2)
- TENM2 (teneurin transmembrane protein 2)
- CCDC71L (coiled-coil domain containing 71 like)
- EIPR1 (EARP complex and GARP complex interacting protein 1)
